Organism: Canis lupus familiaris
Source: Gene Ontology annotations
Aspect: biological process
Evidence codes: IBA biological aspect of ancestor; IEA electronic annotation

Genes annotated directly (3):
- CPSF2 (cleavage and polyadenylation specific factor 2): involved in, IEA; IBA
- FIP1L1 (factor interacting with PAPOLA and CPSF1): involved in, IBA
- ZNF473 (zinc finger protein 473): involved in, IEA

Genes annotated directly: involved in, IBA; IEA (5):
- SLBP2 (uncharacterized LOC474694)
- LSM10 (LSM10, U7 small nuclear RNA associated)
- LSM11 (LSM11, U7 small nuclear RNA associated)
- SLBP (stem-loop histone mRNA binding protein)
- CPSF3 (cleavage and polyadenylation specific factor 3)

Complexes and other annotated entities (3):
- familiaris (dog) lncRNA (ENSCAFG00000047232.2, ENSCAFG00040008330.1): involved in, IEA
- familiaris (dog) lncRNA (ENSCAFG00000053019.1): involved in, IEA
- familiaris (dog) lncRNA (ENSCAFG00845007287.1): involved in, IEA

GO term: mRNA 3'-end processing by stem-loop binding and cleavage
Any mRNA 3'-end processing that involves the binding to and cleavage of a stem-loop structure. For example, histone mRNAs contain a highly conserved stem-loop sequence at the 3' end of the mRNA with a 6 base pairs (bp) stem and a 4-nt loop. The mRNA is cleaved between these two elements, after the fourth or fifth nucleotide, which is typically an adenosine.
Identifier: GO:0006398
Parent terms: is a histone mRNA metabolic process; is a mRNA 3'-end processing
